hindlimb digit 2
Mus musculus, Alliance of Genome Resources curated wild-type expression

Identifier: EMAPA:17463
Parent terms: is a hindlimb digit; is a limb digit 2
Child terms with annotated genes: hindlimb digit 2 mesenchyme (55); hindlimb digit 2 skin (5); hindlimb digit 2 metatarsal (117); hindlimb digit 2 phalanx (161); hindlimb digit 2 metatarsal-phalangeal joint (1); hindlimb digit 2 interphalangeal joint (1)
Aspect: anatomical structure

Genes expressed here (30):
- Robo2 (roundabout guidance receptor 2): (TS22, RNA in situ) PMID:11472852; (TS23, RNA in situ) PMID:11472852
- Lrrtm1 (leucine rich repeat transmembrane neuronal 1): (TS23, RNA in situ) PMID:21267068
- Robo1 (roundabout guidance receptor 1): (TS23, RNA in situ) PMID:11472852; (TS22, RNA in situ) PMID:11472852
- Esr1 (estrogen receptor 1 (alpha)): (TS20, immunohistochemistry) PMID:21896736; (TS22, immunohistochemistry) PMID:21896736; 1 more
- Ar (androgen receptor): (TS20, immunohistochemistry) PMID:21896736; (TS22, immunohistochemistry) PMID:21896736
- Bcat1 (branched chain aminotransferase 1, cytosolic): (TS25, RT-PCR) PMID:41145595
- Acvr1 (activin A receptor, type 1): (TS21, RNA in situ) PMID:33217406; (TS22, RNA in situ) PMID:33217406; 1 more
- Galnt5 (polypeptide N-acetylgalactosaminyltransferase 5): (TS25, RT-PCR) PMID:41145595
- Matn1 (matrilin 1, cartilage matrix protein): (TS23, RNA in situ) PMID:21267068
- Sox9 (SRY (sex determining region Y)-box 9): (TS20, RNA in situ) PMID:26685160; (TS20, RNA in situ) PMID:21896736
- Ccn3 (cellular communication network factor 3): (TS25, RT-PCR) PMID:41145595
- Ltv1 (LTV1 ribosome biogenesis factor): (TS23, RNA in situ) PMID:21267068
- Six1 (sine oculis-related homeobox 1): (TS23, RNA in situ) PMID:21267068
- Has2 (hyaluronan synthase 2): (TS25, RT-PCR) PMID:41145595
- Evx2 (even-skipped homeobox 2): (TS21, RNA in situ) PMID:7579515
- Gdf5 (growth differentiation factor 5): (TS21, RNA in situ) PMID:20034107
- Stxbp6 (syntaxin binding protein 6 (amisyn)): (TS23, RNA in situ) PMID:21267068
- Hoxd13 (homeobox D13): (TS21, RNA in situ) PMID:7579515
- Itm2a (integral membrane protein 2A): (TS25, RT-PCR) PMID:41145595
- Reep3 (receptor accessory protein 3): (TS23, RNA in situ) PMID:21267068
- Ssc5d (scavenger receptor cysteine rich family, 5 domains): (TS25, RT-PCR) PMID:41145595
- Irx2 (Iroquois homeobox 2): (TS20, RNA in situ) PMID:20408909; (TS21, RNA in situ) PMID:20408909
- Dlk1 (delta like non-canonical Notch ligand 1): (TS25, RT-PCR) PMID:41145595
- Papss2 (3'-phosphoadenosine 5'-phosphosulfate synthase 2): (TS23, RNA in situ) PMID:21267068
- Irx1 (Iroquois homeobox 1): (TS20, RNA in situ) PMID:20408909; (TS21, RNA in situ) PMID:20408909
- Rian (RNA imprinted and accumulated in nucleus): (TS25, RT-PCR) PMID:41145595
- Kcnd2 (potassium voltage-gated channel, Shal-related family, member 2): (TS23, RNA in situ) PMID:21267068
- Tmem97 (transmembrane protein 97): (TS23, RNA in situ) PMID:21267068
- Angptl1 (angiopoietin-like 1): (TS25, RT-PCR) PMID:41145595
- Sall1 (spalt like transcription factor 1): (TS21, RNA in situ) PMID:11231076

Further genes annotated to more specific terms (254):
Gli3, Slc29a1, Thsd4, Tns3, Smoc1, Man1a, Emp3, Runx1, Smagp, Brpf3, Fsd2, Irs2, Esx1, Il16, Podn, Pcsk6, Col8a1, Tle2, Peli2, Camkv, Rab28, Stat3, Spmip6, Plekhb1, Dbx2,
Spats2l, Eme1, Hsd17b4, Slc26a2, Col19a1, Foxp4, Lurap1l, Zscan26, Slc44a1, Sox8, Fry, Col10a1, Nog, E330013P04Rik, Tcp11l2, Pdk1, Tnmd, Haus4, Gm5648, Gdf10, Chrd, Tgfbi, Cytl1, Btbd3, Bcl9l,
Mir700, Phf14, Stc1, Fkbp9, Itpr3, Pabir2, Mir434, Scrg1, Egfr, Paral1, Trmt10c, Flnb, Marchf2, Lars1, Cdkl4, Pamr1, Cnmd, Fat3, Adam12, Ccn2, Foxp1, Wscd2, Mir501, Ism1, Grin3a,
Col9a2, Nans, Kcnmb1, Tcam1, Itgb8, Tox, Supt16, Olfml2b, Col9a1, Ndufb11b, Mir350, Kcnmb4, Cdh13, Trps1, Extl1, Hs6st2, Rara, Runx2, Caly, Cebpz, Hs3st1, Loxl3, Slc35e3, Tex48, Serinc5,
Bmp3, Chst15, Nexmif, Epb41l1, Clcn2, Cthrc1, Rarg, Abtb2, Atosa, Zc3h7a, Ier5l, Por, Efnb1, Mir34b, Scx, Sult1c2, Gpc1, Disp1, Lpar4, Nrk, Erg, Mia, Lmbrd2, Tmem50b, Pcdh11x,
Hip1r, Hoxa13, H2-T22, Rhpn1, Mmp8, Cngb1, Fibin, Ihh, Cdh2, Adam32, Col2a1, Fgfrl1, Plcd1, 2310057M21Rik, Slc38a2, Bmp5, Scn5a, Foxq1, Osr1, Grin2a, Sema6a, Itga11, Sox4, Fam91a1, Rasl11b,
Col27a1, Sned1, Foxc2, Ndrg2, Thbd, Cit, Chad, Asb4, Mycl, Ncmap, Foxp2, Sema3d, Serpine2, Klk7, Col4a6, Mir300, Klf2, Rimklb, Zim1, Eln, Htra1, Pdzrn4, Emx2, Ntm, Ppargc1a,
P4ha3, Rab11fip4, Zfp469, Prrx1, Cpm, Thsd7a, Zfhx3, Fbln2, Pth1r, Tns2, Plcg2, Meox2, Foxf2, Matn3, Jun, Hs3st3a1, Mir770, Mapk8ip2, Prickle1, Cmtm5, Mir140, Clca3a1, Trpv4, Slc27a1, Nedd9,
Col15a1, Hand2, Mef2c, Tcf7l2, Tnc, Runx3, Mn1, Mllt3, Col9a3, Crispld1, Zc3h18, Pebp4, Utrn, Epha7, Mettl22, Dkk3, Slc7a3, Mtss2, Gli1, Foxc1, Gstt3, Mir292, Gpc4, Stard3nl, Adamts15,
Nr2f2, Wnk4, Cenps, Enpp2, Pde8b, Aqp1, Gale, Jdp2, Sorbs2, Sdc4, Mir671, Cspg4, Hmga2, Uhrf1, Cldn11, Ptch1, Ss18l2, Fzd9, Hes1, Creb5, Mrps18c, Wwp2, Unc5a, Acot6, Mir499,
Daam2, Pou3f3, Fmod, Bnip3
